mRNA binding
Saccharomyces cerevisiae S288C, Gene Ontology annotations

Binding to messenger RNA (mRNA), an intermediate molecule between DNA and protein. mRNA includes UTR and coding sequences, but does not contain introns.

Identifier: GO:0003729
Parent terms: is a RNA binding
Child terms with annotated genes: mRNA 3'-UTR binding (21); triplet codon-amino acid adaptor activity (298); mRNA 5'-UTR binding (8); mRNA cap binding (1); mRNA CDS binding (2); sequence-specific mRNA binding (22)
Aspect: molecular function
Further genes annotated only to more specific terms: 325
Evidence codes: HDA high-throughput direct assay; IBA biological aspect of ancestor; IDA direct assay; IEA electronic annotation; IMP mutant phenotype; IPI physical interaction; ISS sequence or structural similarity

Genes annotated directly (179):
- AAG1: enables, HDA PMID:23222640
- ACO1: enables, IDA PMID:18959479
- ARC15: enables, IDA PMID:20844764
- ARF3 (Arf family GTPase ARF3): enables, IDA PMID:20844764
- ARP8: enables, IDA PMID:20844764; IBA
- BEM2: enables, HDA PMID:23222640
- BFR1: enables, HDA PMID:23222640; IMP PMID:31455610; IBA
- BMS1: enables, HDA PMID:23222640
- BRE5: enables, HDA PMID:23222640; IBA
- BUD27: enables, IDA PMID:18959479
- CBF5: enables, HDA PMID:23222640
- CBP1: enables, IDA (has input COB) PMID:9343381
- CBP3 (Cbp3p): enables, IDA (has input COB) PMID:29475949
- CLU1: enables, HDA PMID:23222640; IBA
- CPR1: enables, HDA PMID:23222640
- CRG1: enables, IDA PMID:20844764
- CTH1: enables, IEA; IBA; ISS PMID:15652485
- CYS4: enables, HDA PMID:23222640
- DBP1: enables, HDA PMID:23222640; IBA
- DBP2: enables, IDA PMID:30902808; IBA
- DBP9: enables, HDA PMID:23222640
- DCP1: enables, IDA PMID:11139489; IBA
- DCP2: enables, IDA PMID:11139489
- DED1: enables, HDA PMID:23222640; IDA PMID:30281017; IBA
- DFR1: enables, IDA PMID:21124907
- DHH1: enables, HDA PMID:23222640; IDA PMID:23222640; IBA
- DUS3: enables, HDA PMID:23222640
- EAP1: enables, HDA PMID:23222640
- EBP2: enables, HDA PMID:23222640
- ECM19: enables, IDA (part of cell redox homeostasis; has input CTA1; has input TSA2) PMID:41269904
- ECM32: enables, HDA PMID:23222640
- EDC1: enables, IDA PMID:12554867
- EDC2 (Edc2p): enables, IDA PMID:12554867
- EDC3: enables, IDA (has input RPS28B) PMID:24492965; IBA
- GBP2: enables, IDA PMID:12634846; IDA PMID:14769921; HDA PMID:23222640; IBA; 1 more
- GCY1: enables, IDA PMID:20844764
- GIS2: enables, IDA PMID:20844764; IDA PMID:21232131; HDA PMID:23222640; IBA
- GLN4: enables, HDA PMID:23222640
- GRE3: enables, IDA PMID:21124907
- GUS1: enables, HDA PMID:23222640
- HEK2: enables, IDA (has input ASH1) PMID:11867544; HDA PMID:23222640; IEA
- HRB1: enables, IDA PMID:14769921; HDA PMID:23222640; IBA; IEA
- HRP1: enables, IDA PMID:15703440; IDA PMID:17684230; HDA PMID:23222640; IBA
- HSH155: enables, IDA PMID:12773561; IEA; IBA
- HSP26: enables, IDA PMID:20844764
- HTS1: enables, HDA PMID:23222640
- IMD2: enables, HDA PMID:23222640
- IMD3 (IMP dehydrogenase IMD3): enables, HDA PMID:23222640
- IMD4: enables, HDA PMID:23222640
- JSN1: enables, HDA PMID:15024427; IDA PMID:21685478; HDA PMID:23222640; IEA
- KRS1: enables, HDA PMID:23222640
- KSP1: enables, HDA PMID:23222640
- LAP3: enables, IDA PMID:21124907
- LOC1: enables, IDA PMID:11309412; IEA
- LSG1: enables, HDA PMID:23222640
- LSM1: enables, IDA PMID:23222640; IBA
- LUC7: enables, IDA PMID:17726058; IMP PMID:17726058; IEA; IBA
- LYS1: enables, IDA PMID:20844764
- MAK21: enables, HDA PMID:23222640
- MAP1: enables, IDA PMID:21124907
- MDH1: enables, IDA PMID:21124907
- MDH3: enables, IDA PMID:21124907
- MER1: enables, IDA PMID:10983980; IEA
- MEU1: enables, IDA PMID:21124907
- MEX67: enables, HDA PMID:23222640
- MLP1: enables, HDA PMID:23222640
- MPT5: enables, IDA PMID:11157761; HDA PMID:23222640; IBA; IEA
- MRD1: enables, HDA PMID:23222640; IBA
- MRN1: enables, HDA PMID:23222640; IBA; IEA
- MSC6: enables, HDA PMID:23222640
- MSS116: enables, HDA PMID:23222640
- MTR4: enables, HDA PMID:23222640
- MUD2: enables, HDA PMID:23222640
- NAB2: enables, HDA PMID:23222640
- NAB3: enables, HDA PMID:23222640
- NAB6: enables, HDA PMID:23222640; IBA; IEA
- NAM7: enables, HDA PMID:23222640
- NAM8: enables, IPI with SNP1, SNU56, SMD1, SMD3 PMID:10072386; HDA PMID:23222640; IEA; IBA
- NAN1 (Nan1p): enables, HDA PMID:23222640
- NEW1: enables, HDA PMID:23222640
- NGR1: enables, IDA PMID:14570877; HDA PMID:23222640; IEA; IBA
- NIP1: enables, HDA PMID:23222640
- NOC2: enables, HDA PMID:23222640
- NOP4: enables, HDA PMID:23222640
- NOP56: enables, HDA PMID:23222640
- NOP58: enables, HDA PMID:23222640
- NOP7: enables, HDA PMID:23222640
- NOP9: enables, HDA PMID:23222640
- NPL3: enables, IDA PMID:17684230; HDA PMID:23222640; IDA PMID:7774613; IBA
- NRD1: enables, HDA PMID:23222640
- NSR1: enables, HDA PMID:23222640; IBA
- NUG1: enables, HDA PMID:23222640
- PAB1: enables, HDA PMID:23222640
- PAD1: enables, IDA PMID:20844764
- PAP2: enables, HDA PMID:23222640
- PAT1: enables, HDA PMID:23222640; IDA PMID:23222640
- PBP1: enables, HDA PMID:23222640; IBA
- PBP2: enables, IDA PMID:15351640; HDA PMID:23222640; IBA; IEA
- PCF11: enables, IDA PMID:15998810; IMP PMID:15998810; IEA; IBA
- PCS60: enables, IDA PMID:20844764
- PET309: enables, IDA PMID:25181249; IBA
- PFK2: enables, IDA PMID:21124907
- PHR1: enables, IDA PMID:21124907
- PIN4 (Pin4p): enables, HDA PMID:23222640; IBA
- POL2: enables, HDA PMID:23222640
- POT1: enables, IDA PMID:21124907
- PRE10: enables, IDA PMID:21124907
- PRP43: enables, HDA PMID:23222640
- PRP8: enables, HDA PMID:23222640
- PSP1 (Psp1p): enables, HDA PMID:23222640; IBA
- PSP2: enables, HDA PMID:23222640
- PUB1: enables, IDA PMID:15964806; HDA PMID:23222640; IDA PMID:8413212; IMP PMID:8413212; 3 more
- PUF2: enables, HDA PMID:15024427; IDA PMID:21685478; HDA PMID:23222640; IEA
- PUF3: enables, IDA PMID:11101532; HDA PMID:23222640; IEA
- PUF4: enables, HDA PMID:15024427; IDA PMID:18327269; HDA PMID:23222640; IBA; 1 more
- PUF6: enables, HDA PMID:23222640; IBA; IEA
- PUS1: enables, HDA PMID:23222640
- PWP2: enables, HDA PMID:23222640
- RAT1: enables, HDA PMID:23222640
- RFA1: enables, HDA PMID:23222640
- RIE1: enables, HDA PMID:23222640; IBA
- RLP7: enables, HDA PMID:23222640
- RMD9: enables, HDA PMID:23222640
- RNA15: enables, IDA PMID:17684230; IBA
- RPB2: enables, HDA PMID:23222640
- RPG1: enables, HDA PMID:23222640
- RPS14A (40S ribosomal protein uS11 RPS14A): enables, IDA PMID:9858605
- RPS20: enables, HDA PMID:23222640
- RQC2: enables, HDA PMID:23222640
- RRP12: enables, HDA PMID:23222640
- RRP5: enables, HDA PMID:23222640
- RUF20 (ncRNA): enables, IDA (part of intracellular mRNA localization) PMID:29529031
- SBP1: enables, HDA PMID:23222640; IDA PMID:23222640; IBA
- SCD6: enables, IDA PMID:22284680; IBA
- SCP160: enables, IDA (has input SEC3) PMID:22832273; IDA (has input SRO7) PMID:22832273; HDA PMID:23222640; IBA; 1 more
- SCW4: enables, HDA PMID:23222640
- SEN1: enables, HDA PMID:23222640
- SHE2: enables, IDA PMID:11101531
- SHE3: enables, IDA PMID:10212145
- SKI2: enables, HDA PMID:23222640
- SLF1: enables, HDA PMID:23222640
- SLH1: enables, HDA PMID:23222640
- SMD1: enables, IPI with NAM8, SNP1, SNU56, SMD3 (has input NAM8; has input SNP1; has input SNU56; has input SMD3; has input YHC1) PMID:10072386
- SMD3: enables, IPI with NAM8, SNP1, SNU56, SMD1 (has input NAM8; has input SNP1; has input SNU56; has input SMD1; has input YHC1) PMID:10072386
- SNP1: enables, IPI with NAM8, SNU56, SMD1, SMD3 (has input NAM8; has input SNU56; has input SMD1; has input SMD3; has input YHC1) PMID:10072386; IBA
- SNU56: enables, IPI with NAM8, SNP1, SMD1, SMD3 (has input NAM8; has input SNP1; has input SMD1; has input SMD3; has input YHC1) PMID:10072386; IEA
- SOF1: enables, HDA PMID:23222640
- SPT5 (transcription elongation factor SPT5): enables, HDA PMID:23222640; IBA
- SRO9: enables, HDA PMID:23222640
- SSD1: enables, IDA PMID:19962308; HDA PMID:23222640; IDA PMID:31909711
- STE20: enables, HDA PMID:23222640
- STI1: enables, IDA PMID:21124907
- STO1: enables, IPI with NAM8, SNP1, SNU56, SMD1 (has input NAM8; has input SNP1; has input SNU56; has input SMD1; has input SMD3) PMID:10072386; HDA PMID:23222640; IBA
- SUI3: enables, IDA PMID:9858542; IBA
- SUP35: enables, HDA PMID:23222640
- TDH3: enables, IDA PMID:18959479; IDA (has input FAS1) PMID:37792491
- TEX1: enables, HDA PMID:23222640
- THO2: enables, HDA PMID:23222640; IBA
- TIF3: enables, HDA PMID:23222640
- TIF4631: enables, HDA PMID:23222640; IBA
- TIF4632: enables, IDA PMID:22851688; HDA PMID:23222640; IBA
- TIS11: enables, IDA PMID:15652485; IDA (part of electron transport coupled proton transport; part of negative regulation of cytoplasmic translation; occurs in mitochondrion) PMID:35858543; IEA; IBA
- TMA46: enables, HDA PMID:23222640
- TYS1: enables, HDA PMID:23222640
- UBP3: enables, IDA PMID:20844764; HDA PMID:23222640
- UPF3: enables, HDA PMID:23222640; IBA
- URB1: enables, HDA PMID:23222640
- UTP20: enables, HDA PMID:23222640; IBA
- VMA1: enables, HDA PMID:23222640
- VTC1: enables, IDA PMID:20844764
- VTS1: enables, IEA; IBA
- WHI3: enables, IDA (has input CLN3) PMID:11691832; IMP (has input CLN3) PMID:11691832; IDA (has input CLN3) PMID:24386402; IBA
- WHI4: enables, IBA; ISS PMID:11290704
- XRN1: enables, HDA PMID:23222640
- YGR054W: enables, HDA PMID:23222640
- YHC1: enables, IPI with NAM8, SNP1, SNU56, SMD1 (has input NAM8; has input SNP1; has input SNU56; has input SMD1; has input SMD3) PMID:10072386; IEA
- YLL032C: enables, HDA PMID:23222640; IBA
- YLR419W: enables, HDA PMID:23222640
- YMR1: enables, IDA PMID:21124907

Genes annotated directly: enables, IBA (35):
- SUB2 (ATP-dependent RNA helicase SUB2)
- AEP3 (Aep3p)
- RPL24B (60S ribosomal protein eL24 RPL24B)
- YRA1 (RNA-binding protein YRA1)
- PTI1 (cleavage polyadenylation factor subunit PTI1)
- RPL35B (60S ribosomal protein uL29 RPL35B)
- RNP1 (Rnp1p)
- RSM7 (mitochondrial 37S ribosomal protein uS7m RSM7)
- NRP1 (Nrp1p)
- RPS26B (40S ribosomal protein eS26 RPS26B)
- RPS5 (40S ribosomal protein uS7 RPS5)
- CCM1 (Ccm1p)
- RPM2 (ribonuclease P)
- MAK31 (Mak31p)
- MRPL23 (mitochondrial 54S ribosomal protein uL13m MRPL23)
- RPL24A (60S ribosomal protein eL24 RPL24A)
- DBP3 (RNA-dependent ATPase DBP3)
- YLR177W (uncharacterized protein)
- RRT5 (Rrt5p)
- RPS26A (40S ribosomal protein eS26 RPS26A)
- RIM4 (Rim4p)
- DBP5 (ATP-dependent RNA helicase DBP5)
- MRPL1 (mitochondrial 54S ribosomal protein uL1m MRPL1)
- PRP28 (mRNA splicing protein PRP28)
- FAL1 (ATP-dependent RNA helicase FAL1)
- LHP1 (tRNA maturation protein LHP1)
- PHO92 (mRNA-binding phosphate metabolism regulator)
- MSL5 (mRNA splicing protein MSL5)
- RPL16A (60S ribosomal protein uL13 RPL16A)
- RPL16B (60S ribosomal protein uL13 RPL16B)
- RNA14 (cleavage polyadenylation factor subunit RNA14)
- MNP1 (mitochondrial 54S ribosomal protein bL12m MNP1)
- LSM8 (U4/U6-U5 snRNP complex subunit LSM8)
- KAR4 (Kar4p)
- RPL35A (60S ribosomal protein uL29 RPL35A)

Complexes and other annotated entities (6):
- Mitochondrial isocitrate dehydrogenase complex (NAD+): enables, IPI PMID:16342968
- mRNA cleavage factor complex CFI: enables, IDA PMID:11344258
- mRNA cleavage factor complex CFIA: enables, IDA PMID:22026644
- Nuclear cap-binding complex: enables, IPI PMID:8811086
- RNA decapping complex, DCP1-DCP2: enables, IDA PMID:12554866
- TREX complex: enables, IPI PMID:28059701
